# PMC3114846 F5

Organism: Homo sapiens
Source: Enrichr library PFOCR Pathways 2023
Set type: genes read from a pathway figure of a published paper
Resource: https://pfocr.wikipathways.org/

Genes (13):
- ABCB5 (ATP binding cassette subfamily B member 5)
- HOXD12 (homeobox D12)
- KLRB1 (killer cell lectin like receptor B1)
- STX17 (syntaxin 17)
- AR (androgen receptor)
- HOXA9 (homeobox A9)
- DCT (dopachrome tautomerase)
- KLRK1 (killer cell lectin like receptor K1)
- KLRB1B
- KLRB1A
- ASIP (agouti signaling protein)
- A
- KLRB1C

Study: PMC3114846
